Therapeutic Target Database, literature-reported target

Drugs by highest clinical status
Investigative: ISIS 116361; Tpl2 kinase inhibitor (inhibitor); ISIS 116414; ISIS 116360; ISIS 116359; ISIS 116362; ISIS 116363; 8-chloro-quinoline-3-carbonitrile (inhibitor); NSC-686549 (inhibitor)

Function: Involved in the regulation of T-helper cell differentiation and IFNG expression in T-cells. Involved in mediating host resistance to bacterial infection through negative regulation of type I interferon (IFN) production. In vitro, activates MAPK/ERK pathway in response to IL1 in an IRAK1-independent manner, leading to up-regulation of IL8 and CCL4. Transduces CD40 and TNFRSF1A signals that activate ERK in B-cells and macrophages, and thus may play a role in the regulation of immunoglobulin production. May also play a role in the transduction of TNF signals that activate JNK and NF-kappa-B in some cell types. In adipocytes, activates MAPK/ERK pathway in an IKBKB-dependent manner in response to IL1B and TNF, but not insulin, leading to induction of lipolysis. Plays a role in the cell cycle. Isoform 1 shows some transforming activity, although it is much weaker than that of the activated oncogenic variant. Required for lipopolysaccharide (LPS)-induced, TLR4-mediated activation of the MAPK/ERK pathway in macrophages, thus being critical for production of the proinflammatory cytokine TNF-alpha (TNF) during immune responses.
EC number: EC 2.7.11.25
Class: mRNA target
Synonyms: Tumor progression locus 2 (mRNA); TPL-2 (mRNA); Serine/threonine-protein kinase cot (mRNA); Proto-oncogene c-Cot (mRNA); Mitogen-activated protein kinase kinase kinase 8 (mRNA); ESTF (mRNA); Cancer Osaka thyroid oncogene (mRNA); COT (mRNA)
Gene: MAP3K8
Target: Cot oncogene messenger RNA (MAP3K8 mRNA)
